Keloid
Homo sapiens, Harmonizome dataset CTD Gene-Disease Associations

A tough heaped-up scar that rises quite abruptly above the rest of the skin. It is irregularly shaped and tends to enlarge progressively. Keloids arise when there is too much collagen formed in the dermis during the repair of connective tissue. (BRENDA Tissue and Enzyme Source Ontology, BTO_0003669)

Link: http://ctdbase.org/detail.go?type=disease&acc=MESH:D007627
Set type: disease
Association: gene-disease associations by manual literature curation
Measurement: association by literature curation

Genes (34):
TAGLN, S100A9, S100A8, S100A4, SERPINF1, MYL6B, TPM1, ASPN, EIF5A, ALB, FOXL2, ARHGDIA, ACTRT2, COL1A1, MIF, NEDD4, HBD, CAPG, FTL, SERPINB5, CRABP1, RAN, FGG, TPSB2, FTH1,
S100A10, CLIC1, SFN, COL5A1, PFN1, PRDX2, PRDX1, LGALS1, COL3A1
